# autosomal recessive limb-girdle muscular dystrophy type 2Q

Organism: Homo sapiens
Source: Rat Genome Database disease ontology annotations
Evidence codes: IAGP association of genotype and phenotype

An autosomal recessive limb-girdle muscular dystrophy that has material basis in homozygous mutation in the PLEC1 gene.

Genes annotated directly (1):
- PLEC (plectin): IAGP from ClinVar; IAGP from OMIM; IAGP from ClinVar PMID:10652002; 18 more

Identifier: DOID:0110285
Synonyms: autosomal recessive limb-girdle muscular dystrophy 17; autosomal recessive limb-girdle muscular dystrophy due to plectin deficiency; LGMD2Q; LGMDR17; limb-girdle muscular dystrophy, type 2Q
Parent terms: is a autosomal recessive limb-girdle muscular dystrophy
